Organism: Xenopus tropicalis
Source: Gene Ontology annotations
Aspect: molecular function
Evidence codes: IBA biological aspect of ancestor; IEA electronic annotation

Genes annotated directly (5):
- ncoa1: enables, IEA; IBA
- ncoa2: enables, IEA
- ncoa3: enables, IEA; IBA
- nsd1: enables, IEA
- nsd2: enables, IEA

Genes annotated directly: enables, IBA (5):
ctnnb1, jup, nr0b1, nr0b2, smarce1

Further genes annotated to more specific terms (19):
- birc5 (baculoviral IAP repeat containing 5)
- cnot1 (CCR4-NOT transcription complex subunit 1)
- daxx (death-associated protein 6)
- dcaf1 (DDB1 and CUL4 associated factor 1)
- dnaaf4 (dynein axonemal assembly factor 4)
- lrif1
- med1 (mediator complex subunit 1)
- med1l (mediator complex subunit 1 like)
- nr4a1
- nr4a3
- nrip1
- pagr1 (PAXIP1 associated glutamate-rich protein 1)
- prkcb (protein kinase C beta)
- rara
- rarb
- rarg
- rxra
- rxrb
- rxrg

GO term: nuclear receptor binding
Binding to a nuclear receptor protein. Nuclear receptor proteins are DNA-binding transcription factors which are regulated by binding to a ligand.
Identifier: GO:0016922
Synonyms: ligand-dependent nuclear receptor binding; nuclear hormone receptor binding
Parent terms: is a RNA polymerase II-specific DNA-binding transcription factor binding
Child terms with annotated genes: nuclear estrogen receptor binding (5); nuclear glucocorticoid receptor binding (6); nuclear vitamin D receptor binding (2); nuclear retinoic acid receptor binding (6); nuclear thyroid hormone receptor binding (6); nuclear androgen receptor binding (2)
